Organism: Drosophila melanogaster
Source: Gene Ontology annotations
Aspect: molecular function
Evidence codes: IBA biological aspect of ancestor; IC inferred by curator; IDA direct assay; IEA electronic annotation; IMP mutant phenotype; IPI physical interaction; ISM sequence model; ISS sequence or structural similarity; NAS non-traceable author statement; TAS traceable author statement

Genes annotated directly (37):
- Abp1: enables, IC PMID:12975351; IEA
- Actn (alpha actinin): enables, IPI with Zasp52 PMID:18166658
- alpha-Spec (alpha Spectrin): enables, IDA PMID:11076973
- bif (bifocal): enables, IDA PMID:11076973
- CG2113 (uncharacterized protein): enables, IEA; ISS
- CG30183 (uncharacterized protein): enables, ISS
- CG32264 (uncharacterized protein): enables, ISS; IBA
- CG3630 (uncharacterized protein): enables, IEA; ISS
- cher (cheerio): enables, ISS PMID:10556087
- CLIP-190 (Cytoplasmic linker protein 190): enables, IDA PMID:9472041
- didum (dilute class unconventional myosin): enables, IDA PMID:15980429; ISS PMID:9536440; ISS PMID:9839940
- fliI (flightless I): enables, ISS PMID:8248259
- jar (jaguar): enables, NAS PMID:1429838; IMP PMID:7790355; IDA PMID:9472041
- kel (kelch): enables, IDA PMID:11854310
- kst (karst): enables, IDA PMID:11076973
- Lasp (lasp): enables, IDA PMID:19036801; IEA
- mdu (meduse): enables, ISM PMID:36997641
- Mical (Molecule interacting with CasL): enables, IDA PMID:20148037; IDA PMID:22116028; IBA
- Moe (Moesin): enables, NAS PMID:14644201; IDA PMID:8666669; IEA; IBA
- Msp300 (Muscle-specific protein 300 kDa): enables, IDA PMID:1289062; IEA
- pnut (peanut): enables, IDA PMID:11076973
- qua (quail): enables, IDA PMID:8044841; IMP PMID:8044841; IEA; ISS PMID:8044841
- scra (scraps): enables, IDA PMID:11076973; IDA PMID:7559773
- shi (shibire): enables, IDA PMID:11076973
- shot (short stop): enables, TAS PMID:12867052
- Shrm (Shroom): enables, ISS
- sls (sallimus): enables, IMP PMID:10669599; IDA PMID:9917396; IEA
- sn (singed): enables, ISS
- spir (spire): enables, TAS PMID:11700288; IEA
- ssh (slingshot): enables, IDA PMID:11832213; IEA; IBA
- Tm1 (Tropomyosin 1): enables, TAS PMID:11700288
- tsr (twinstar): enables, IMP PMID:8183953; IEA; ISS PMID:8183953
- twf (twinfilin): enables, IMP PMID:11724820; IEA
- Unc-115a (Uncoordinated 115a): enables, IEA; ISS PMID:17505850
- wupA (wings up A): enables, NAS PMID:1899228
- Zasp52 (Z band alternatively spliced PDZ-motif protein 52): enables, IPI with Actn PMID:18166658; IBA
- zormin (zormin): enables, IDA PMID:17316686

Genes annotated directly: enables, IEA (29):
- mwh (multiple wing hairs)
- CG5023 (uncharacterized protein)
- DAAM (Dishevelled Associated Activator of Morphogenesis)
- CG6873 (uncharacterized protein)
- Cortactin (cortactin)
- chic (chickadee)
- Vinc (Vinculin)
- CG6891 (uncharacterized protein)
- Vrp1 (Verprolin 1)
- cora (coracle)
- beta-Spec (beta Spectrin)
- dia (diaphanous)
- CG8726 (uncharacterized protein)
- Chd64 (Chd64)
- SCAR (SCAR)
- Whamy (WHAMM and JMY related)
- GMF (Glia maturation factor)
- gukh (GUK-holder)
- capu (cappuccino)
- Fhos (Formin homology 2 domain containing)
- Svil (Supervillin)
- Frl (Formin-like)
- WASp (WASp)
- form3 (formin 3)
- CG9426 (uncharacterized protein)
- cpb (capping protein beta)
- sals (sarcomere length short)
- Hip1 (Huntingtin interacting protein 1)
- rhea (rhea)

Genes annotated directly: enables, IBA (10):
- Zasp66 (Z band alternatively spliced PDZ-motif protein 66)
- Vps16A (Vacuolar protein sorting 16A)
- CG42319 (uncharacterized protein)
- aru (arouser)
- CG1674 (uncharacterized protein)
- futsch (futsch)
- Zasp67 (Z band alternatively spliced PDZ-motif protein 67)
- CG13728 (uncharacterized protein)
- CG8907 (uncharacterized protein)
- tmod (tropomodulin)

Genes annotated directly: enables, IEA; IBA (5):
capt CG12964 Mer mim parvin

Complexes and other annotated entities (2):
- Actin-related protein 2/3 complex, Arpc3B variant: enables, NAS PMID:11854308
- Actin-related protein 2/3 complex, Arpc3A variant: enables, NAS PMID:11854308

Further genes annotated to more specific terms (49):
Actn3, Akap200, alpha-Cat, alpha-Catr, Arp2, Arp3, Arpc2, Arpc3A, Arpc3B, Arpc4, bnk, by, CG3588, CG5984, CG7744, CG9288, cib, coro, cpa, dachs, DCP2, Dys, Ehbp1, f, Fim,
flr, Gel, hts, jbug, lva, Mhc, Mhcl, MICAL-like, Mp20, osp, pigs, pod1, psidin, Septin1, Septin2, Septin4, Septin5, Spn, Spt, Sry-alpha, Swip-1, Tm2, Unc-115b, zip

GO term: actin binding
Binding to monomeric or multimeric forms of actin, including actin filaments.
Identifier: GO:0003779
Parent terms: is a cytoskeletal protein binding
Child terms with annotated genes: actin monomer binding (4); actin filament binding (83)
